# protein localization to nucleus

Organism: Danio rerio
Source: Gene Ontology annotations
Aspect: biological process
Evidence codes: IBA biological aspect of ancestor; ISS sequence or structural similarity

A process in which a protein transports or maintains the localization of another protein to the nucleus.

Genes annotated directly (2):
- brat1 (BRCA1 associated ATM activator 1): involved in, ISS
- tor1 (torsin family 1): involved in, IBA

Further genes annotated to more specific terms (40):
kpna6 nup188 nup88 kpna5 nup54 nol8 uspl1 kpna1 nup35 heatr1 snupn ipo13b nup153 tpra nup107 utp25 nup98 hikeshi ipo5 nup93 nup85 kpnb1 pttg1ip2 tmem147 pom121
tprb tnpo1 kpna3 nup133 ran nup62l ipo13a nutf2 ipo11 tnpo2b pttg1ipa fam53b ipo4 prickle1b dzip1

Identifier: GO:0034504
Synonyms: protein localisation to nucleus; protein localization in cell nucleus; protein localization in nucleus
Parent terms: is a protein localization to organelle
Child terms with annotated genes: protein import into nucleus (35); protein localization to nuclear envelope (2); protein localization to nucleolus (3); protein localization to nucleoplasm (1)
